Organism: Candida parapsilosis CDC317
Source: Gene Ontology annotations
Aspect: molecular function
Evidence codes: IEA electronic annotation

Genes annotated directly (1):
- ARH2: enables, IEA

GO term: ferredoxin-NAD+ reductase activity
Catalysis of the reaction: 2 reduced [2Fe-2S]-[ferredoxin] + NAD+ + H+ = 2 oxidized [2Fe-2S]-[ferredoxin] + NADH.
Identifier: GO:0008860
Synonyms: ferredoxin-NAD reductase activity
Parent terms: is a ferredoxin-[NAD(P)H] reductase activity
